Organism: Rattus norvegicus
Source: miEAA, GO Annotations indirect mature

microRNAs (14):
rno-miR-29b-3p rno-miR-181a-5p rno-miR-139-5p rno-miR-433-3p rno-miR-150-5p rno-miR-30b-5p rno-miR-30c-5p rno-miR-200a-3p rno-miR-203a-3p rno-miR-30a-5p rno-miR-206-3p rno-miR-124-3p rno-miR-34a-5p rno-miR-29a-3p

microRNA set: neuroblast proliferation (GO:0007405)
